PMC7566571-supp 075176.120 Supplemental Tables.xlsx-Supplemental Table S9-Predicted And Down In OE HAC 1
Homo sapiens, Enrichr library Rummagene signatures

Study: PMC7566571
Set type: gene sets mined from supplementary tables of open-access papers
Resource: https://rummagene.com/

Labelled down (52):
ADA ADAM17 ANKRD12 ARHGAP12 ATXN7L3 BRPF3 CBL CCNT1 CISD1 CLEC16A COL4A1 DIP2B EDEM1 ELL ENAH FAM174B FBXO21 FBXO33 GARRE1 GXYLT1 KIF1B MAFG MARCKSL1 MXI1 NCOA7
PDPK1 PDPK2P PI4KB PIP4P1 PLEKHA2 PPP2R5E PTGFR RAB21 RAB23 RNF34 RNF44 RTL8A RTL8B RTL8C RUBCNL SHC1 SS18 STK4 TAX1BP3 TCF4 TENT5C TNFSF12 TNFSF12-TNFSF13 UNC45A VEGFA
ZFYVE26 ZMAT3
